Organism: Homo sapiens
Source: miEAA, GO Annotations indirect mature

microRNAs (20):
- hsa-miR-873-5p
- hsa-miR-208b-5p
- hsa-miR-1305
- hsa-miR-124-3p
- hsa-miR-100-5p
- hsa-miR-574-5p
- hsa-miR-223-5p
- hsa-miR-1277-5p
- hsa-let-7b-5p
- hsa-miR-335-3p
- hsa-miR-18a-5p
- hsa-miR-190a-3p
- hsa-miR-511-3p
- hsa-miR-5011-5p
- hsa-miR-208a-5p
- hsa-miR-567
- hsa-miR-3074-3p
- hsa-miR-3924
- hsa-miR-6867-5p
- hsa-miR-297

microRNA set: adenylylsulfate kinase activity (GO:0004020)
